Disease: visceral heterotaxy 10
Species: Mus musculus
Database: Alliance of Genome Resources disease annotations
Description: A visceral heterotaxy that is characterized by a failure to generate normal left-right visceral asymmetry during embryogenesis, which can result in heterotaxy syndrome or situs inversus totalis and that has material basis in homozygous mutation in the CFAP52 gene on chromosome 17p13.
Identifier: DOID:0051024
Synonyms: autosomal visceral heterotaxy 10 with male infertility; HTX10; Visceral Heterotaxy 10, Autosomal
Parent terms: is a autosomal recessive disease; is a male infertility; is a Visceroatrial Heterotaxy, Autosomal Recessive
Evidence codes: IEA electronic annotation

Associated genes (1):
- Cfap52 (cilia and flagella associated protein 52): implicated via orthology, IEA based on CFAP52 (Hsa)
